# AC002398.11

Organism: Homo sapiens
Source: miEAA, NPInter mature

microRNAs (11):
- hsa-miR-590-3p
- hsa-miR-199b-5p
- hsa-miR-10b-3p
- hsa-miR-199a-5p
- hsa-miR-21-3p
- hsa-miR-145-3p
- hsa-miR-665
- hsa-miR-3064-3p
- hsa-miR-5195-3p
- hsa-miR-6504-3p
- hsa-miR-10a-3p
